Gene list: Decreased circulating cortisol level
Species: Homo sapiens
Database: Enrichr library DisGeNET
Set type: genes associated with a disease
Resource: https://www.disgenet.org

Genes (13):
AAAS, CYP11A1, CYP11B1, CYP17A1, GLI3, HSD3B2, MC2R, MRAP, NFKB2, NR0B1, PCSK1, POR, TBX19
